PD134718
Homo sapiens, Probes & Drugs

Targets (4):
- PIK3CA (phosphatidylinositol-4,5-bisphosphate 3-kinase catalytic subunit alpha): biochemical pActivity 4.5
- PIK3CB (phosphatidylinositol-4,5-bisphosphate 3-kinase catalytic subunit beta): biochemical pActivity 5.47
- PIK3CD (phosphatidylinositol-4,5-bisphosphate 3-kinase catalytic subunit delta): biochemical pActivity 8.07
- PIK3CG (phosphatidylinositol-4,5-bisphosphate 3-kinase catalytic subunit gamma): biochemical pActivity 6.44
